regulation of lamellipodium assembly
Mus musculus, Gene Ontology annotations

Any process that modulates the rate, frequency or extent of the formation of a lamellipodium, a thin sheetlike extension of the surface of a migrating cell.

Identifier: GO:0010591
Parent terms: is a regulation of plasma membrane bounded cell projection assembly; is a regulation of lamellipodium organization
Regulates: regulates lamellipodium assembly
Child terms with annotated genes: positive regulation of lamellipodium assembly (30); negative regulation of lamellipodium assembly (5)
Aspect: biological process
Evidence codes: IBA biological aspect of ancestor; IEA electronic annotation; IMP mutant phenotype; ISO sequence orthology; ISS sequence or structural similarity

Genes annotated directly (9):
- Bin3 (bridging integrator 3): acts upstream of or within, IMP (occurs in muscle cell) PMID:23872330
- Cdc42 (cell division cycle 42): involved in, IEA; ISO
- Dmtn (dematin actin binding protein): involved in, ISS; IEA; ISO
- Epha2 (Eph receptor A2): involved in, ISS; IEA; ISO
- Fer (FER tyrosine kinase): involved in, ISS; IEA; ISO
- Rac1 (Rac family small GTPase 1): involved in, IEA; ISO
- Twf1 (twinfilin actin binding protein 1): involved in, IBA
- Twf2 (twinfilin actin binding protein 2): involved in, IBA
- Was (Wiskott-Aldrich syndrome): involved in, IEA; ISO

Further genes annotated to more specific terms (31):
- Wasf2 (WASP family, member 2)
- Dnm2 (dynamin 2)
- Clrn1 (clarin 1)
- Abi3 (ABI family member 3)
- Carmil2 (capping protein regulator and myosin 1 linker 2)
- Arpc2 (actin related protein 2/3 complex, subunit 2)
- Brk1 (BRICK1, SCAR/WAVE actin-nucleating complex subunit)
- Akirin1 (akirin 1)
- Abi2 (abl interactor 2)
- Hsp90aa1 (heat shock protein 90, alpha (cytosolic), class A member 1)
- Rac2 (Rac family small GTPase 2)
- Aqp1 (aquaporin 1)
- Nckap1 (NCK-associated protein 1)
- Hrg (histidine-rich glycoprotein)
- Mstn (myostatin)
- Pik3r1 (phosphoinositide-3-kinase regulatory subunit 1)
- Avil (advillin)
- Wnt1 (WNT family member 1)
- Hdac4 (histone deacetylase 4)
- Slit2 (slit guidance ligand 2)
- Auts2 (autism susceptibility candidate 2)
- Atp7a (ATPase, copper transporting, alpha polypeptide)
- Fscn1 (fascin actin-bundling protein 1)
- Actr2 (actin related protein 2)
- Plce1 (phospholipase C, epsilon 1)
- Mtor (mechanistic target of rapamycin kinase)
- Cfl1 (cofilin 1, non-muscle)
- Plxnb3 (plexin B3)
- Frmd7 (FERM domain containing 7)
- Cyfip1 (cytoplasmic FMR1 interacting protein 1)
- Actr3 (ARP3 actin-related protein 3)
